Disease: Keloid
Species: Rattus norvegicus
Database: Rat Genome Database disease ontology annotations
Description: A sharply elevated, irregularly shaped, progressively enlarging scar resulting from formation of excessive amounts of collagen in the dermis during connective tissue repair. It is differentiated from a hypertrophic scar (CICATRIX, HYPERTROPHIC) in that the former does not spread to surrounding tissues.
Identifier: DOID:9000058
Synonyms: Keloids; KLDF
Parent terms: is a collagen disease; is a Cicatrix
Child terms with annotated genes: ocular pterygium-digital keloid dysplasia syndrome (1); Warburg-Cinotti Syndrome (1)
Evidence codes: ISO sequence orthology

Genes annotated directly (41):
- Actrt2 (actin-related protein T2): ISO from CTD PMID:20128793
- Agpat5 (1-acylglycerol-3-phosphate O-acyltransferase 5): ISO from ClinVar PMID:28905881
- Alb (albumin): ISO from CTD PMID:20128793
- Arhgdia (Rho GDP dissociation inhibitor alpha): ISO from CTD PMID:20128793
- Asah1 (N-acylsphingosine amidohydrolase 1): ISO from ClinVar PMID:28492532
- Aspn (asporin): ISO from CTD PMID:20128793
- Capg (capping actin protein, gelsolin like): ISO from CTD PMID:20128793
- Clic1 (CLIC family member 1): ISO from CTD PMID:20128793
- Col1a1 (collagen type I alpha 1 chain): ISO from CTD PMID:20128793
- Col3a1 (collagen type III alpha 1 chain): ISO from CTD PMID:20128793
- Col5a1 (collagen type V alpha 1 chain): ISO from CTD PMID:20128793; ISO from ClinVar PMID:22696272
- Col5a2 (collagen type V alpha 2 chain): ISO from ClinVar PMID:25741868
- Col6a1 (collagen type VI alpha 1 chain): ISO from ClinVar PMID:25741868
- Crabp1 (cellular retinoic acid binding protein 1): ISO from CTD PMID:20128793
- Eif5a (eukaryotic translation initiation factor 5A): ISO from CTD PMID:20128793
- Fgg (fibrinogen gamma chain): ISO from CTD PMID:20128793
- Flna (filamin A): ISO from ClinVar PMID:25741868
- Foxl2 (forkhead box L2): ISO from CTD PMID:20711176
- Fth1 (ferritin heavy chain 1): ISO from CTD PMID:20128793
- Ftl1 (ferritin light chain 1): ISO from CTD PMID:20128793
- Hbb-bs (hemoglobin, beta adult s chain): ISO from CTD PMID:20128793
- Kmt2a (lysine methyltransferase 2A): ISO from ClinVar PMID:22795537
- Lgals1 (galectin 1): ISO from CTD PMID:20128793
- Mif (macrophage migration inhibitory factor): ISO from CTD PMID:20128793
- Mydgf (myeloid-derived growth factor): ISO from CTD PMID:20128793
- Myl6b (myosin light chain 6B): ISO from CTD PMID:20128793
- Nedd4 (NEDD4 E3 ubiquitin protein ligase): ISO from CTD PMID:20711176
- Pfn1 (profilin 1): ISO from CTD PMID:20128793
- Prdx1 (peroxiredoxin 1): ISO from CTD PMID:20128793
- Prdx2 (peroxiredoxin 2): ISO from CTD PMID:20128793
- Ran (RAN, member RAS oncogene family): ISO from CTD PMID:20128793
- S100a10 (S100 calcium binding protein A10): ISO from CTD PMID:20128793
- S100a4 (S100 calcium-binding protein A4): ISO from CTD PMID:20128793
- S100a8 (S100 calcium binding protein A8): ISO from CTD PMID:20128793
- S100a9 (S100 calcium binding protein A9): ISO from CTD PMID:20128793
- Serpinb5 (serpin family B member 5): ISO from CTD PMID:20128793
- Serpinf1 (serpin family F member 1): ISO from CTD PMID:20128793; ISO PMID:20128793
- Sfn (stratifin): ISO from CTD PMID:20128793
- Tagln (transgelin): ISO from CTD PMID:20128793
- Tpm1 (tropomyosin 1): ISO from CTD PMID:20128793
- Tpsb2 (tryptase beta 2): ISO from CTD PMID:20128793

Further genes annotated to more specific terms (2):
- Pdgfrb (platelet derived growth factor receptor beta)
- Ddr2 (discoidin domain receptor tyrosine kinase 2)
